Thickened nuchal skin fold
Homo sapiens, Human Phenotype Ontology gene annotations

A thickening of the skin thickness in the posterior aspect of the fetal neck. A nuchal fold (NF) measurement is obtained in a transverse section of the fetal head at the level of the cavum septum pellucidum and thalami, angled posteriorly to include the cerebellum. The measurement is taken from the outer edge of the occiput bone to the outer skin limit directly in the midline. An NF measurement greater than 5 mm at 14 to 17+6 weeks of gestation, or 6 mm at 18 to 28 weeks has been associated with a markedly increased risk for Down syndrome.

Identifier: HP:0000474
Synonyms: Excess nuchal skin; Increased nuchal fold; Increased nuchal fold thickness; Thick nuchal fold; Thickened nuchal skin; Thickened skin folds of neck
Parent terms: is a Fetal ultrasound soft marker; is a Fetal neck anomaly

Genes with this phenotype in their diseases (61):
- ENPP1 (ectonucleotide pyrophosphatase/phosphodiesterase 1): Pseudoxanthoma elasticum (ORPHA:758, very frequent)
- PEX16 (peroxisomal biogenesis factor 16): Zellweger syndrome (ORPHA:912, occasional)
- PSAT1 (phosphoserine aminotransferase 1): Phosphoserine aminotransferase deficiency, infantile/juvenile form (ORPHA:284417, frequent)
- TRIP11 (thyroid hormone receptor interactor 11): Achondrogenesis type 1A (ORPHA:93299, very frequent)
- RASA2 (RAS p21 protein activator 2): Noonan syndrome (ORPHA:648, very frequent)
- LAMA5 (laminin subunit alpha 5): bent bone dysplasia syndrome 2 (OMIM:620076, 1/3)
- DOCK11 (dedicator of cytokinesis 11): autoinflammatory disease, multisystem, with immune dysregulation, X-linked (OMIM:301109, 1/1)
- ITPR1 (inositol 1,4,5-trisphosphate receptor type 1): spinocerebellar ataxia type 29 (OMIM:117360, 1/1)
- ALG9 (ALG9 alpha-1,2-mannosyltransferase): ALG9-CDG (ORPHA:79328, occasional); Gillessen-Kaesbach-Nishimura syndrome (OMIM:263210, 9/9)
- ATP6V1B2 (ATPase H+ transporting V1 subunit B2): DOORS syndrome (ORPHA:79500, frequent)
- SLC31A1 (solute carrier family 31 member 1): neurodegeneration and seizures due to copper transport defect (OMIM:620306, 1/1)
- CHMP2B (charged multivesicular body protein 2B): Behavioral variant of frontotemporal dementia (ORPHA:275864, very frequent); Progressive non-fluent aphasia (ORPHA:100070, very frequent)
- PEX13 (peroxisomal biogenesis factor 13): Zellweger syndrome (ORPHA:912, occasional)
- PEX26 (peroxisomal biogenesis factor 26): Zellweger syndrome (ORPHA:912, occasional)
- RNU4-2 (RNA, U4 small nuclear 2): neurodevelopmental disorder with hypotonia, brain anomalies, distinctive facies, and absent language (OMIM:620851, 1/11)
- ABCC6 (ATP binding cassette subfamily C member 6): Pseudoxanthoma elasticum (ORPHA:758, very frequent)
- MRAS (muscle RAS oncogene homolog): Noonan syndrome (ORPHA:648, very frequent)
- VCP (valosin containing protein): Behavioral variant of frontotemporal dementia (ORPHA:275864, very frequent); Progressive non-fluent aphasia (ORPHA:100070, very frequent)
- PEX5 (peroxisomal biogenesis factor 5): Zellweger syndrome (ORPHA:912, occasional)
- PEX10 (peroxisomal biogenesis factor 10): Zellweger syndrome (ORPHA:912, occasional)
- PEX14 (peroxisomal biogenesis factor 14): Zellweger syndrome (ORPHA:912, occasional)
- SOS2 (SOS Ras/Rho guanine nucleotide exchange factor 2): Noonan syndrome (ORPHA:648, very frequent)
- PEX2 (peroxisomal biogenesis factor 2): Zellweger syndrome (ORPHA:912, occasional)
- KRAS (KRas proto-oncogene, GTPase): Noonan syndrome (ORPHA:648, very frequent)
- PIGN (phosphatidylinositol glycan anchor biosynthesis class N): Fryns syndrome (ORPHA:2059, frequent)
- PSEN1 (presenilin 1): Behavioral variant of frontotemporal dementia (ORPHA:275864, very frequent); Progressive non-fluent aphasia (ORPHA:100070, very frequent)
- TBC1D24 (TBC1 domain family member 24): DOORS syndrome (ORPHA:79500, frequent); DOORS syndrome (OMIM:220500, 3/5)
- TRAF7 (TNF receptor associated factor 7): cardiac, facial, and digital anomalies with developmental delay (OMIM:618164, 5/7)
- SLC35A2 (solute carrier family 35 member A2): SLC35A2-CDG (ORPHA:356961, occasional)
- SQSTM1 (sequestosome 1): Behavioral variant of frontotemporal dementia (ORPHA:275864, very frequent)
- RAF1 (Raf-1 proto-oncogene, serine/threonine kinase): Noonan syndrome (ORPHA:648, very frequent)
- PEX6 (peroxisomal biogenesis factor 6): Zellweger syndrome (ORPHA:912, occasional)
- PTPN11 (protein tyrosine phosphatase non-receptor type 11): Noonan syndrome (ORPHA:648, very frequent)
- GRN (granulin precursor): Behavioral variant of frontotemporal dementia (ORPHA:275864, very frequent); Progressive non-fluent aphasia (ORPHA:100070, very frequent)
- RIT1 (Ras like without CAAX 1): Noonan syndrome (ORPHA:648, very frequent)
- HNRNPK (heterogeneous nuclear ribonucleoprotein K): Au-Kline syndrome (OMIM:616580, 2/2)
- TREM2 (triggering receptor expressed on myeloid cells 2): Behavioral variant of frontotemporal dementia (ORPHA:275864, very frequent); Progressive non-fluent aphasia (ORPHA:100070, very frequent)
- HRAS (HRas proto-oncogene, GTPase): Costello syndrome (ORPHA:3071, frequent)
- NRAS (NRAS proto-oncogene, GTPase): Noonan syndrome (ORPHA:648, very frequent)
- FOXF1 (forkhead box F1): alveolar capillary dysplasia with misalignment of pulmonary veins (OMIM:265380, 1/37)
- PIGA (phosphatidylinositol glycan anchor biosynthesis class A): multiple congenital anomalies-hypotonia-seizures syndrome 2 (OMIM:300868, 1/1)
- MAPT (microtubule associated protein tau): Behavioral variant of frontotemporal dementia (ORPHA:275864, very frequent); Progressive non-fluent aphasia (ORPHA:100070, very frequent)
- RNU4ATAC (RNA, U4atac small nuclear): Microcephalic osteodysplastic primordial dwarfism types I and III (ORPHA:2636, frequent)
- SOS1 (SOS Ras/Rac guanine nucleotide exchange factor 1): Noonan syndrome (ORPHA:648, very frequent)
- SLC26A2 (solute carrier family 26 member 2): Achondrogenesis type 1B (ORPHA:93298, very frequent)
- PEX12 (peroxisomal biogenesis factor 12): Zellweger syndrome (ORPHA:912, occasional)
- PEX1 (peroxisomal biogenesis factor 1): Zellweger syndrome (ORPHA:912, occasional)
- RRAS (RAS related): Noonan syndrome (ORPHA:648, very frequent)
- SPRED2 (sprouty related EVH1 domain containing 2): Noonan syndrome (ORPHA:648, very frequent)
- TMEM106B (transmembrane protein 106B): Behavioral variant of frontotemporal dementia (ORPHA:275864, very frequent); Progressive non-fluent aphasia (ORPHA:100070, very frequent)
- CBL (Cbl proto-oncogene): Noonan syndrome (ORPHA:648, very frequent)
- EFNB1 (ephrin B1): Craniofrontonasal dysplasia (ORPHA:1520, frequent)
- COG8 (component of oligomeric golgi complex 8): COG8-congenital disorder of glycosylation (OMIM:611182, 1/4)
- LRPPRC (leucine rich pentatricopeptide repeat containing): congenital lactic acidosis, Saguenay-Lac-Saint-Jean type (OMIM:220111, 2/10)
- LZTR1 (leucine zipper like post translational regulator 1): Noonan syndrome (ORPHA:648, very frequent)
- PEX3 (peroxisomal biogenesis factor 3): Zellweger syndrome (ORPHA:912, occasional)
- PEX11B (peroxisomal biogenesis factor 11 beta): Zellweger syndrome (ORPHA:912, occasional)
- EBP (EBP cholestenol delta-isomerase): MEND syndrome (ORPHA:401973, frequent)
- PEX19 (peroxisomal biogenesis factor 19): Zellweger syndrome (ORPHA:912, occasional)
- BRAF (B-Raf proto-oncogene, serine/threonine kinase): Noonan syndrome (ORPHA:648, very frequent)
- RRAS2 (RAS related 2): Noonan syndrome (ORPHA:648, very frequent)
